Organism: Homo sapiens
Source: KEA3, The Kinase Library library
Content: substrates predicted from peptide-array kinase motifs

Predicted substrates (791):
CD22, UBTF, REEP2, TUSC2, TRA2A, GEM, MSL2, KRCC1, CTDP1, REM2, TJP2, PPP1R12A, MAPKBP1, CDK11A, CAD, AKAP12, FHIP1B, TRIM2, RIN1, RALGPS2, RGS3, EPN2, DENND6A, SH3RF3, PFDN4,
ZNRF2, AHNAK, REEP4, PRKAG2, PRKD1, CCDC91, SLC45A4, KAT6A, NADK, ARHGAP45, LARP1, SH3D19, PPP2R5A, CHAF1A, MRPL17, KCNJ16, ZFP36L2, SELENON, TAF15, CASKIN2, ZNF609, EPSTI1, ANKRD27, KMT2D, RPL4,
CAPN2, IFT54, PIANP, RERE, EIF4ENIF1, BRCC3, RASGRP2, PRKAR2A, HNRNPA3, MID1, PROB1, TPH2, TUT7, PFKFB2, PITPNM1, MAST4, DMXL1, RARA, BLTP3A, MACF1, SSH2, GCN1, BLVRA, ARHGEF2, CCDC9,
RRAD, CLK1, CFTR, EZH2, RPAP3, LSR, ZNF337, RNF8, CGN, POM121, CDC25C, PTPDC1, CEP170B, SHROOM2, RREB1, FOXO3, PCDH12, PLPBP, PPP1R9B, ARHGAP11A, MZT2A, MAP2K1, MCM6, FCMR, HNRNPL,
ABL1, ASH1L, PDE4B, SPECC1, PPP1R3G, RIMS2, ZBTB21, INPP5E, VPS50, RNF157, GABRB3, THEMIS2, SLC8B1, WDFY3, ADRB2, USP28, PLIN1, NET1, GTF2I, ZDHHC8, CRTC2, ARAP2, SGO2, MICALL1, MTCL1,
METTL3, MISP3, KDM5A, CDCA7L, MLPH, DOCK6, PRAM1, IER2, PTPN3, ARHGAP4, PHKB, MYCN, PELI1, MCOLN2, KCTD20, R3HDM1, GPR15, DCAF10, KCNH2, APBB2, CHD8, MAP4, MAPT, RIPK4, LYL1,
ARHGAP17, FOXO1, PELP1, UBE2O, GJD2, HNRNPA1L2, FCHO2, TMEM200A, BRCA2, CRACDL, THOC2, RARG, NEK6, IRF2BPL, KANK2, SPEG, REEP3, SYNJ1, JPH3, SLC9A5, SKIC2, BDP1, TMCC2, BTBD7, MBOAT2,
RPL18A, PLK1, ADGRG2, GRIN2A, OSBPL11, CEP41, NEK3, BRD1, TRIP10, TNRC6B, MFF, EBAG9, ITSN2, MCU, RANBP1, CCNY, METTL22, PGRMC2, RAP1GAP, DGKZ, CD163L1, CDK5R1, RAPGEF2, SUGP2, PLEKHA5,
USP13, CHKB, PIP5K1A, ANXA2, CASP9, PPP2R5D, TLK1, PDE7B, ATAD2B, NCKAP5L, LRCH3, SMTN, PIK3R4, PGAM4, KIAA1671, NOP56, MME, TCEA1, DCUN1D4, ING5, TNS1, POLR3C, PRKCD, MYCT1, DBNL,
SLC2A4, DMWD, APC, MTFR1L, STYXL2, PARP1, RAB29, RAP1B, BBX, TRPV1, MLXIPL, SHANK2, SACK1B, TTN, SNAI1, FOXO4, CHMP1A, DNAJC7, SELL, MACC1, SLC39A10, NAV3, TC2N, SCN7A, TPH1,
JCAD, TRAF6, PLEKHG3, DENND4C, CDC25A, CNN3, CDK18, PRM2, TFAM, HNRNPCL3, RFFL, PDE4D, ZMYND8, GNL3L, SCLT1, SENP7, STAR, PRKD2, ZFYVE9, GFPT2, RANBP2, SRGAP1, TP53RK, RUSC2, STRIP1,
TMEM100, RAB18, PLS3, CECR2, RIPOR2, THRAP3, HNRNPA1, STARD8, HMGXB4, TNFRSF10A, LYSMD3, HNRNPCL2, NCAPH2, OBSCN, PRRT3, EHBP1, ARHGAP31, USP8, DLG5, IRF2BP2, SH3BP2, SNX4, KIF23, CCT3, MNAT1,
KLC2, AJM1, EPC1, MAST2, ERC1, FAM91A1, RNFT2, CEP57, TOR4A, RET, LSP1, WASHC2C, PTPN7, MEPCE, DHX57, SASH1, HNRNPA2B1, PCNX1, RPTOR, RABEP1, MKNK1, LYSMD1, ABLIM1, SLK, TMCC1,
ACOT7, PRPF8, SYNE2, CRYAB, MYOF, ARHGAP21, CUX1, FLII, KCNK18, KCNN2, DTX2, NCOA6, DNAJC21, MTCL2, JAKMIP1, PTPN11, TBC1D30, TOP2A, ZNF318, CDK13, LIMCH1, NFATC1, OGT, ARHGEF7, MYOM2,
REEP1, PBRM1, PCLO, DENND2B, REPS1, TMCC3, SSTR1, SSH1, ADAM17, RAI14, RAB11FIP1, TNS3, HECW2, ANKS1A, CUL4A, CERT1, FAM117B, DENND1A, FKBP15, RGS10, MCTP2, CDK11B, PLEKHM3, MAP3K2, KIF13B,
EIF5B, ANKRD55, HNRNPA0, CLK3, CDKN1A, FAM171B, CCDC18, ARHGEF12, ADAM22, SOX6, CCNYL1, LIN9, SRSF1, MTMR4, RIMS1, TBC1D14, SLC20A2, PIKFYVE, UNC119B, MYO18A, VIPAS39, CAMSAP2, PLEKHO2, PPM1H, GLI2,
ITPKB, FGD6, PLCD3, PYGO2, ARHGEF17, SH2B3, ARID5B, PRKCSH, AFF2, SLC9A3, CCDC6, CEP89, TNNI3, BAG2, SHROOM4, MTMR3, PAK6, SAP30, WDR7, SCN11A, CCDC88A, BAZ2A, HMGB1, DENND3, AADAC,
TP53I11, DOCK8, APAF1, SRGAP2, UBR4, OTOP3, FRYL, PRKCE, RASSF1, PLEKHO1, CAMSAP1, DOCK2, GPSM2, SLAIN2, DAB2IP, IRS1, ENDOG, NOL10, TMEM9B, LRFN1, SRSF10, PROX1, HNRNPCL1, NHSL3, STIM2,
EXPH5, EEIG1, AKAP5, GPR137C, CPPED1, ULK1, GIT2, RBM34, CD74, ATP5IF1, ZNF106, NUMA1, UBR5, NIPBL, CLEC2L, ARK2N, GOPC, RAB11FIP2, SH3BP4, NT5C, LSM7, RBM22, SP100, SHROOM3, NCOA7,
GTSE1, SHANK1, CIC, VANGL1, EIF4G1, GYS1, RPRD1A, EPB41L4A, TP53BP2, CARMIL2, DDX10, FHDC1, EPB41L2, NCDN, NEB, TCF20, TRIM17, MON1A, MARK4, ALPL, PDE4A, ARAP1, MTUS1, MID2, SNRK,
APBA2, ETV1, PRPSAP2, CLDN23, MARCHF7, PKP1, ZNF608, SAXO6, TBC1D22B, PLEC, TRA2B, PIK3R5, ADCY6, PIGB, PIP5K1B, ARHGEF28, PARD3B, ZC3HAV1, PGAM1, RECQL4, EEF1G, PLEKHA6, UBC, EPS8L1, SMC5,
RNF31, CTNND1, PCTP, SENP2, SVIL, POM121C, ADD1, PPFIBP1, SHANK3, CEP131, YTHDC2, MIDEAS, NOP58, SLC8A3, BCL9L, CDC42EP4, CCDC88B, BRPF3, SOX5, MVB12B, ZFC3H1, TAB2, RALGAPA1, DAPK2, LURAP1,
MYO5B, SIRT7, MYH15, PTPRU, GPHN, SLC39A3, ARHGAP23, ARHGAP20, OSBPL10, BCOR, ALS2, CDK17, SRRM2, KCNQ5, NIN, AKAP11, RAB3GAP1, YLPM1, SPG11, IGFBP1, FASN, MELK, EP300, SHROOM1, SLC8A1,
CHRM1, CBY1, THOP1, CAPN1, ARHGAP9, PLEKHA3, POF1B, CEP112, SAMSN1, MAP1A, SRF, KIAA1217, ECT2, PFKM, ARHGAP22, ARHGAP19, APBA1, MAP1S, BSN, NKRF, AGAP2, RPS27A, USP40, GLCCI1, MYO1F,
MPIG6B, SNURF, PPIP5K2, FHOD3, TH, UBA1, PRRC2A, CTNND2, SH3RF1, TDP1, CHD4, CYS1, PLEKHH2, PHLDB2, PRKD3, PRICKLE2, TTLL11, ATF1, SENP6, RSBN1, ATP1B4, SLA, EVL, ABLIM3, DOK3,
BLTP1, DOCK5, ARAP3, KAZN, TAL1, HUWE1, CHERP, NUP98, MAP3K3, RPL13, MISP, KCNN3, PPIP5K1, RIPOR3, SNTB2, CIAPIN1, SRSF7, PRR14, FLNA, BRWD1, RAP1GAP2, EML3, KCNK9, SF1, KIF1C,
RGS18, ATAD2, PDE3B, SETD1A, RACGAP1, RBM17, RPL3, ATG4D, FAM199X, PPHLN1, KIDINS220, USP6NL, TASOR2, SLC18B1, ERBIN, GPRC5A, TIAM1, NHERF1, KIF27, FAM117A, SPAST, FBXO42, PPP6R3, CACNA1D, HECW1,
ATP5F1C, JAKMIP2, FBF1, CLIP1, VCP, FNBP1, TRIP12, NUCB2, KCNK2, PDZD2, CDK12, NGDN, RHBDF2, ARHGAP15, SUPT6H, SP140, PPP1R13L, KDM3A, MYO7B, GPR174, SUCO, ARHGAP30, GABRB2, DAGLA, KIAA1614,
ISCU, SPIRE2, LXN, KDM3B, PTPN13, NEK1, AHCTF1, KIAA0586, SALL3, NFATC2IP, DISP2, RHPN2, HNRNPCL4, DOCK7, TMEM217, KIF13A, PRP4K, EIF3M, NSUN5, SRSF2, LRRC41, HDAC7, MB21D2, CHORDC1, SPTAN1,
CLK4, MYO9A, UVRAG, MAST3, MAP3K7, DSN1, BMAL1, UBA52, UBB, SPTBN2, FRY, NCBP1, HERC4, MZT2B, FGF13, PKN2, NAV2, BIRC6, ZCCHC17, SCEL, UVSSA, CAVIN2, CEP170, NCOR2, SPHK2,
TRIM3, SUPT16H, MAP1B, CCAR1, LMO7, NFRKB, PARD3, MAP7, PGM1, BOD1L1, FYTTD1, FDX1, HNRNPC, ZRANB1, HNRNPM, MINK1, NAV1, CDK16, PIK3R1, PML, PHLDA2, SPIRE1, UQCRC1, KLC3, GEMIN5,
PVALB, LYST, PTPN1, PLA2G4C, PDE3A, CKAP5, KLC4, KCNK3, SYN1, ARHGAP39, EI24, PDE1C, DSP, RAPGEF6, UTP14A, HDGFL2

Kinase: BRSK1 (BR serine/threonine kinase 1)
